# mRNA splice site selection (GO:0006376)

Organism: Drosophila melanogaster
Source: FlyEnrichr library GO Biological Process 2018
Set type: genes annotated to a Gene Ontology biological process

Genes (11):
- snRNP-U1-C (small ribonucleoprotein particle U1 subunit C)
- bru3 (bruno 3)
- Prp39 (pre-mRNA processing factor 39)
- Slu7 (Slu7)
- CG9667 (uncharacterized protein)
- CG3198 (uncharacterized protein)
- CG7564 (uncharacterized protein)
- hfp (half pint)
- su(w[a]) (suppressor of white-apricot)
- bru2 (bruno 2)
- bru1 (bruno 1)
